Gene set: GNG2
Species: Homo sapiens
Database: Harmonizome dataset Pathway Commons Protein-Protein Interactions
Description: guanine nucleotide binding protein (G protein), gamma 2. This gene encodes one of the gamma subunits of a guanine nucleotide-binding protein. Such proteins are involved in signaling mechanisms across membranes. Various subunits forms heterodimers which then interact with the different signal molecules. [provided by RefSeq, Aug 2011] (NCBI Entrez Gene Database, 54331)
Link: http://www.ncbi.nlm.nih.gov/gene/54331
Set type: interacting protein
Association: protein-protein associations from low-throughput or high-throughput protein-protein interaction data
Measurement: association by data aggregation

Genes (258):
GAB1, KCNJ3, GNA13, RRH, ADRB2, ARRB1, RHO, GRK5, WNT10A, KCNJ9, WNT3A, WNT10B, BRK1, HLA-DRA, PF4, FCGR3A, LCP2, AKT3, ESR1, PTK2, GSN, ABI1, BAIAP2, FGF5, VAV2,
PIK3CA, CD3D, PLCG1, PIK3R1, FGF7, LAT2, LRP6, WNT6, SGK1, WNT7B, WDR26, ZMYM2, PIK3R6, SHC1, EPS8, FGFR4, WNT9A, LRRFIP1, IGKC, WNT8A, GNGT2, IGLC1, FGF4, FCGR1A, PTPN6,
CYTH2, IGHG4, PLEKHG2, IGKV1-5, VAV3, GAB2, FGFR2, F2R, CNTRL, GCG, ARF6, CD4, KLB, CACNB2, GNG3, AVPR2, ITPR3, CYFIP2, CD86, ADRA2C, ADCY5, FZD1, MTOR, MCF2, AKT2,
LCK, GRK6, CD3G, GNG12, FGF3, IGLC6, FGF16, IGHG3, WNT1, CACNA1A, NCKAP1, VAV1, CD28, TEC, RACK1, FZD6, SRC, ADCY2, FZD8, FGFR3, IGHG1, WNT3, OPN5, FGF2, GRB2,
SOS1, BCR, WNT16, IGLC2, PTK2B, SMURF2, KL, HDAC5, FGF10, GNG8, SMO, FZD5, FGF18, FGF8, PIK3CD, APC, GRK1, WNT9B, GARNL3, WASF3, CXCR4, WNT5A, CYTH1, GRAP2, TRIM24,
CACNA1H, TBXA2R, CXCR2, CACNA1C, FGF23, IGLC3, CUX1, CACNA1D, FGF9, FYN, CD80, FZD3, BTK, CPSF6, OPN1SW, FGF6, ADCY6, WNT2B, ITK, LPAR1, RGR, GCGR, ESR2, ITPR1, GNB2,
ATP4A, CXCR3, HDAC4, GNAS, GNG11, ADRA2A, FZD4, GPSM1, PIK3CB, PDPK1, SYK, ARHGEF18, OPN1LW, PLCB4, CD247, ARAP3, CYTH3, FGF1, GRK2, CACNA2D2, GNB5, GNGT1, RHOA, RAP1GAP, RPTOR,
GNB3, WASF2, NOS3, RICTOR, FCGR2A, PLCB1, MAPK14, LAT, HRAS, PTPN11, ITPR2, GNG5, HLA-DRB1, IGKV4-1, AR, MYO18A, FGF20, MRGPRX1, DOK1, ADAP1, PXN, GNG10, WNT7A, CDC42, GRK4,
FGF22, GNB1, WNT4, CEP43, PTH1R, FZD10, PLCG2, FGFR1, PLCB3, ABI2, ARHGEF4, WNT8B, WASF1, OPN1MW, GNAI1, GNG4, PLCB2, CACNA1E, CHRM2, FGF19, LRP5, KCNJ5, MAPK11, NME2, PGGT1B,
GRK3, CXCL12, GRK7, BCAR1, PDC, FGFR1OP2, TXK, RAF1, RAC1, FZD7, WNT11, KCNJ6, FZD2, CACNB3, CXCR1, F2RL3, CD3E, GNG13, PIK3CG, IGHG2, UBC, AKT1, WNT2, CACNA1B, GPSM2,
PRKACA, GNB4, GNG7, F2RL2, WNT5B, FZD9, FGF17, OPN3
